# Heberden node

Organism: Homo sapiens
Source: DisGeNET, all sources
Class: Disease or Syndrome

Score 0.1 to 0.3 (2):
COL2A1, MATN3

Score below 0.1, mostly text-mined (6):
BMP4, BMPR1A, HFE, SFRP4, TNFAIP6, PART1

UMLS: C0018862
